D-glucose:proton symporter activity
Gallus gallus, Gene Ontology annotations

Enables the transfer of a solute or solutes from one side of a membrane to the other according to the reaction: D-glucose + H+ = D-glucose + H+. Symporter activity enables the active transport of a solute across a membrane by a mechanism whereby two or more species are transported together in the same direction in a tightly coupled process not directly linked to a form of energy other than chemiosmotic energy.

Identifier: GO:0005356
Synonyms: glucose:proton symporter activity; hydrogen:glucose symporter activity
Parent terms: is a hexose:proton symporter activity; is a D-glucose transmembrane transporter activity
Aspect: molecular function
Evidence codes: IEA electronic annotation

Genes annotated directly (2):
- SLC45A1 (solute carrier family 45, member 1): enables, IEA
- SLC45A2 (solute carrier family 45 member 2): enables, IEA
